# ZNF467 (zinc finger protein 467)

Organism: Homo sapiens
Source: ChEA3 tissue library, adipose
Content: genes co-expressed with the factor in samples of this tissue

Co-expressed genes (300):
WBP2, ABCA7, PTOV1, RNPEPL1, SCNN1D, RAB11B, LMF2, RHOT2, HDAC10, TCEA2, CRIP2, TMEM259, RNF208, TMEM175, MIB2, LRCH4, PPP1R12C, CHERP, MAP3K11, HMG20B, CCDC61, RHPN1, RANBP3, KIFC2, ZNF775,
SLC2A4RG, PCSK4, UBXN6, CCDC124, PNPLA2, TLE5, UCKL1, CYB5R3, ARAF, ZDHHC8, CCDC92, NDOR1, ZNF865, NPDC1, TRMT2A, LRSAM1, ZNF358, DCAF15, LIME1, ATP13A2, SF3A2, GSDMD, SPSB3, RAB3IL1, SH3GLB2,
TBC1D17, PIGQ, INPPL1, EPN1, LOC440461, TFEB, FHIP2B, TYK2, PRR14, ALDH16A1, PPP1R16A, FBRSL1, ATP6V0C, FUZ, LZTR1, ABHD17A, MAP3K10, TOLLIP, DYRK1B, TNK2, INPP5E, TSC2, TAB1, ZNF362, FAM234A,
AC005077.14, CLCN7, NHERF2, PALM, DNM2, NOC4L, UBE2J2, TBKBP1, AKAP8L, SSBP4, GNB2, ARHGAP33, EGFL7, FLYWCH1, NECTIN2, ULK1, OTUD5, SGTA, TELO2, ZBTB7B, TSC22D4, CST3, MLLT1, SGSM3, SAMD10,
WIZ, HSPB1, ATG4B, CCDC154, DNAJC4, NELFB, RFX1, BCAM, POLRMT, ZNF213, CPSF1, INTS11, MED24, CORO1B, H1-10, RP11-5A19.5, HYAL2, REPIN1, MAPRE3, MXD4, ZDHHC1, FAAP20, KANK3, ZNF768, IDUA,
GLI4, ARRDC1, NPEPL1, PRICKLE4, RABL6, RFNG, INF2, TMUB1, ZFPL1, DENND6B, PPP1R14A, MED25, DMPK, ZC3H3, CLASRP, TMC6, SCAF1, DUS1L, CSNK1G2, LTBP4, FKBP8, ZSCAN18, C1orf159, ADAM15, RNF167,
COASY, CUEDC1, EHD2, ATN1, LZTS2, GET4, PACS2, NOXA1, RBM42, LHPP, TRIM47, CIC, ANO8, BAIAP2L2, MCOLN1, CDK2AP2, SNRNP70, SIPA1, CTBP1, TSPAN4, ZFTRAF1, MEN1, PPIL2, CTF1, GIT1,
SEPTIN5, MAP7D1, OBSL1, GAS2L1, ZMIZ2, CXXC1, RUSC1, BAG6, SLC38A10, LAMA5, STARD3, SIX5, HCFC1R1, FBRS, CCDC120, EPHB4, FOXP4, CKB, BAHCC1, CEP131, SHKBP1, PTMS, MIR1199, ABCA2, CCDC106,
NISCH, CRACR2B, ZBTB17, PRRT4, SIGIRR, PAXX, CLEC3B, SEMA4C, ACAP3, SCRIB, PCED1A, CLPTM1, LRP3, FZR1, KLHL17, EXD3, ADM5, ARHGEF1, BTBD2, GAK, MOSPD3, GPS1, CLTB, TRIM8, STRN4,
CRAT, SLC2A8, CHRD, COL18A1, MLXIPL, PTPN23, VWA1, CAPN10, EBF4, PC, RTL8C, AGPAT2, FCSK, CPTP, GPT, RP4-583P15.15, SLC75A1, MTA1, BAD, DPP7, PYCR2, UPF1, DAZAP1, SDR39U1, CD81,
RP4-669L17.8, CDH24, RBCK1, RELA, RNF126, CROCC, UBALD1, JUP, IGSF8, SRRT, NHERF1, AKT1S1, RALY, PFKL, SLC6A8, FAM89B, HEXD, PKN3, ZNF579, LEMD2, CYGB, RADIL, MADCAM1, CLDN15, SOCS1,
APBA3, YJEFN3, GPAA1, SMPD4, ZNF692, ENGASE, LRP5, BICRA, DGKZ, JUND, SYCE1L, TNFRSF18, PCGF2, CAVIN3, PLA2G4B, PTP4A3, NFKBIB, CHTF18, PELP1, DDRGK1, FURIN, SLC25A42, NELFA, PEX14, TMEM184B
